AMP deaminase activity
Bos taurus, Gene Ontology annotations

Catalysis of the reaction: AMP + H2O = IMP + NH4+.

Identifier: GO:0003876
Synonyms: adenylate deaminase reaction
Parent terms: is a adenosine-phosphate deaminase activity
Aspect: molecular function
Evidence codes: IEA electronic annotation

Genes annotated directly (3):
- AMPD1 (adenosine monophosphate deaminase 1): enables, IEA
- AMPD2 (adenosine monophosphate deaminase 2): enables, IEA
- AMPD3 (adenosine monophosphate deaminase 3): enables, IEA
